ZBED1
Homo sapiens, Harmonizome dataset Pathway Commons Protein-Protein Interactions

zinc finger, BED-type containing 1. This gene is located in the pseudoautosomal region 1 (PAR1) of X and Y chromosomes. It was earlier identified as a gene with similarity to Ac transposable elements, however, was found not to have transposase activity. Later studies show that this gene product is localized in the nucleus and functions as a transcription factor. It binds to DNA elements found in the promoter regions of several genes related to cell proliferation, such as histone H1, hence may have a role in regulating genes related to cell proliferation. Alternatively spliced transcript variants with different 5' untranslated region have been found for this gene. [provided by RefSeq, Jan 2010] (NCBI Entrez Gene Database, 9189)

Link: http://www.ncbi.nlm.nih.gov/gene/9189
Set type: interacting protein
Association: protein-protein associations from low-throughput or high-throughput protein-protein interaction data
Measurement: association by data aggregation

Genes (24):
- AIRIM (AFG2 interacting ribosome maturation factor)
- ATP6V1B1 (ATPase H+ transporting V1 subunit B1)
- ATP6V1B2 (ATPase H+ transporting V1 subunit B2)
- ATRX (ATRX chromatin remodeler)
- DGCR6 (DiGeorge syndrome critical region gene 6)
- FABP4 (fatty acid binding protein 4)
- FANCG (FA complementation group G)
- GPN1 (GPN-loop GTPase 1)
- GPSM1 (G protein signaling modulator 1)
- KDM1A (lysine demethylase 1A)
- NIF3L1 (NGG1 interacting factor 3 like 1)
- NIP7 (nucleolar pre-rRNA processing protein NIP7)
- NUDT18 (nudix hydrolase 18)
- PRKAR1A (protein kinase cAMP-dependent type I regulatory subunit alpha)
- PSAP (prosaposin)
- RENBP (renin binding protein)
- SORBS3 (sorbin and SH3 domain containing 3)
- SPEF1 (sperm flagellar and cilia associated 1)
- SUMO2 (small ubiquitin like modifier 2)
- TTR (transthyretin)
- TWF1 (twinfilin actin binding protein 1)
- UBC (ubiquitin C)
- UBE2A (ubiquitin conjugating enzyme E2 A)
- UBE2I (ubiquitin conjugating enzyme E2 I)
